Organism: Drosophila melanogaster
Source: FlyEnrichr library GO Biological Process GeneRIF Predicted zscore
Set type: genes predicted for the term from their co-expression with genes already linked to it

Genes (68):
- 18w (18 wheeler)
- Acn (Acinus)
- Act5C (Actin 5C)
- bowl (brother of odd with entrails limited)
- Cad99C (Cadherin 99C)
- ci (cubitus interruptus)
- Cirl (Calcium-independent receptor for alpha-latrotoxin)
- crb (crumbs)
- CtBP (C-terminal Binding Protein)
- DCP2 (Decapping protein 2)
- Delta (delta)
- Dlish (Dachs ligand with SH3s)
- dlp (dally-like)
- drl (derailed)
- ds (dachsous)
- ec (echinus)
- ed (echinoid)
- Egfr (Epidermal growth factor receptor)
- en (engrailed)
- esn (espinas)
- Fas3 (Fasciclin 3)
- fj (four-jointed)
- fra (frazzled)
- ft (fat)
- fz (frizzled)
- fz2 (frizzled 2)
- Gli (Gliotactin)
- grh (grainy head)
- hbs (hibris)
- ihog (interference hedgehog)
- Ino80 (INO80 complex subunit)
- Inx2 (Innexin 2)
- Inx3 (Innexin 3)
- jing (jing)
- Kdm2 (Lysine demethylase 2)
- klar (klarsicht)
- kug (kugelei)
- mirr (mirror)
- N (Notch)
- noc (no ocelli)
- Nrx-IV (Neurexin IV)
- ogre (optic ganglion reduced)
- pk (prickle)
- PlexB (Plexin B)
- pod1 (pod1 coronin)
- pon (partner of numb)
- Psi (P-element somatic inhibitor)
- psq (pipsqueak)
- pyd (polychaetoid)
- pzg (putzig)
- robo2 (roundabout 2)
- rump (rumpelstiltskin)
- S (Star)
- sdk (sidekick)
- Ser (Serrate)
- shg (shotgun)
- sinu (sinuous)
- stan (starry night)
- tara (taranis)
- tkv (thickveins)
- Tnks (tankyrase)
- Tollo (tollo)
- trn (tartan)
- uif (uninflatable)
- wg (wingless)
- wnd (wallenda)
- XNP (XNP)
- zip (zipper)

Gene list: lipoprotein metabolic process (GO:0042157)
